# CG11723 (uncharacterized protein)

Organism: Drosophila melanogaster
Source: GTRD 18.06
Method: at least one ChIP-seq meta-cluster of the factor in the promoter, -1000 to +100 bp from the transcription start site

Bound genes (560):
140up, 4E-T, Abcd1, Acbp1, Act5C, Adck1, Adk2, alc, Alh, Alp12, alpha-Cat, alphaCOP, amon, AMPdeam, anne, aph-1, apolpp, APP-BP1, Argk1, Arl1, Arl4, Art3, aru, asRNA:CR43425, asRNA:CR44031,
asRNA:CR44512, asRNA:CR45928, Atf3, bbg, bbx, BCAS2, Best1, bgcn, Boot, Brf, brm, Btk, Bulli, bves, cact, Cadps, CAH3, CaMKII, CBP, Cdc16, Cds, CenG1A, CG10147, CG10165, CG10413,
CG10417, CG10465, CG10467, CG10602, CG10747, CG11151, CG11247, CG11309, CG11357, CG11360, CG1142, CG11857, CG12075, CG12194, CG12316, CG12402, CG1275, CG12929, CG12935, CG13016, CG13018, CG13085, CG13390, CG13501, CG13631,
CG13919, CG13921, CG13933, CG14100, CG14434, CG14464, CG14762, CG14965, CG14968, CG15747, CG15771, CG1607, CG1635, CG17294, CG17486, CG17490, CG17493, CG17683, CG17726, CG17778, CG17834, CG1785, CG17896, CG1792, CG18128,
CG18428, CG18549, CG18622, CG1907, CG2004, CG2258, CG2698, CG2930, CG3009, CG31145, CG31174, CG31431, CG31789, CG31808, CG31998, CG32017, CG32022, CG32115, CG32176, CG32243, CG32767, CG32982, CG33217, CG34126, CG34231,
CG34355, CG3437, CG34417, CG3552, CG3651, CG3698, CG3961, CG40045, CG40191, CG40228, CG41099, CG41128, CG42327, CG42353, CG42394, CG42699, CG4294, CG4297, CG4338, CG43658, CG44286, CG4496, CG4497, CG45064, CG45065,
CG4586, CG4829, CG4860, CG5098, CG5335, CG5541, CG5611, CG5757, CG5805, CG5953, CG6345, CG6511, CG6785, CG7099, CG7130, CG7183, CG7601, CG7632, CG7639, CG7694, CG7737, CG7841, CG7943, CG7988, CG8034,
CG8036, CG8079, CG8320, CG8353, CG8360, CG8372, CG8419, CG8531, CG8788, CG8892, CG8908, CG9004, CG9147, CG9399, CG9471, chif, CHMP2B, Chro, Cht7, CIA30, Clamp, ClpP, cm, Cnep1r2, cnn,
Coq4, Coq7, Cp190, cpo, Crk, CtsL4, Cyp6u1, Cyt-c1L, Dbp80, Dic1, Dll, dnc, Dp1, Dpck, Dph4, Dpit47, Dref, Dus2, Dyrk3, Dyro, Dys, E(z), E23, eEF1alpha1, eEF1gamma,
eEF2, eIF1, eIF2Bbeta, eIF4EHP, eIF6, Eip75B, elav, Elp5, Elp6, Eno, Ent2, Eph, Ets96B, FBgn0028336, FBgn0039959, FBgn0058178, FBgn0086031, FBgn0259700, FBgn0260441, FBgn0265180, FBgn0265191, Fbw5, Fbxl4, Fer1HCH, Fer2LCH,
Fhos, Fis1, Fkbp14, fkh, fok, for, fray, frc, FucTB, Fur1, fws, Gapdh2, Gcn5, GILT2, gish, Gmppb, goe, Golgin97, Gprk1, Gprk2, gro, Gs2, GstE1, GstE10, GstE13,
gus, gw, Gyf, Herp, Hexo2, HmgZ, Hmt4-20, Hpf1, Hsc70-5, Hsp27, Hsp83, imd, Ing5, InR, Ip259, Ip6k, Irbp18, jar, jp, Kah, Kal1, Kank, Kif3C, Kmn2, l(1)G0320,
l(2)gd1, lace, Lamtor3, Ldh, lin-52, Lk6, lncRNA:CR31044, lncRNA:CR31840, lncRNA:CR32660, lncRNA:CR34335, lncRNA:CR42646, lncRNA:CR42657, lncRNA:CR42794, lncRNA:CR43126, lncRNA:CR43144, lncRNA:CR43256, lncRNA:CR43287, lncRNA:CR43765, lncRNA:CR44339, lncRNA:CR44366, lncRNA:CR44440, lncRNA:CR44441, lncRNA:CR44651, lncRNA:CR44809, lncRNA:CR44810,
lncRNA:CR44895, lncRNA:CR44966, lncRNA:CR45650, lncRNA:CR45668, lncRNA:CR45906, loj, Lon, Mad, Maf1, magu, Mal-A5, MAPk-Ak2, mars, MED15, MED21, Mef2, mei-41, MEP-1, MFS10, MFS17, mGluR, Mgstl, mir-308, mir-4981, mir-9378,
Mkk4, mlt, Mnat9, Moe, Mon1, moody, Mppe, mrj, mRpL23, mRpL41, mRpS10, mRpS2, mRpS23, mrt, msi, msn, Msp300, mtd, Mtl, mts, Myo81F, NaCP60E, ND-ASHI, nebu, nej,
Nelf-E, Nepl19, Nepl20, ninaG, Nipped-B, NK7.1, Ns2, Nubpl, numb, Nup154, Nup37, Obp99b, Or88a, orb, org-1, osp, OtopLa, out, Pal1, PAN3, Pax, pbl, Pdrg1, pds5, Pex11ab,
ph-p, pho, Piezo, PIG-F, PIG-Q, PKD, PlexA, PlexB, plu, PNPase, PolD2, Polr2B, Polr2H, POSH, prage, Ptpmeg2, px, Pyroxd1, r2d2, Rack1, Rad23, RapGAP1, rdgC, Rdh1, Reck,
Regnase-1, Reph, Reps, RluA-1, RNASEK, RnrS, Rok, RpL10, RpL11, RpL13, RpL13A, RpL14, RpL15, RpL17, RpL22, RpL23A, RpL24, RpL27A, RpL28, RpL30, RpL31, RpL32, RpL38, RpL4, RpL41,
RpL5, RpL8, RpL9, RpLP0, RpS10b, RpS15Aa, RpS16, RpS18, RpS19a, RpS23, RpS27, RpS27A, RpS28b, RpS4, Rrp40, Rsbp15, Rtnl1, Sarm, scaf, scaRNA:MeU5-C46, scat, sdk, sds22, sea, sei,
Sesn, Setd3, sff, sgg, shep, sick, Sk2, SkpA, SLC5A11, SLIRP2, Slmap, sloth1, sloth2, sls, Smg5, snoRNA:Me18S-C1831, snoRNA:Me18S-C419, snoRNA:Me28S-A1322, snoRNA:Me28S-A2113, snoRNA:Me28S-A774a, snoRNA:Me28S-A774b, snoRNA:Me28S-A982a, snoRNA:Me28S-G2173, snoRNA:Me28S-G3255a, snoRNA:Me28S-U2134a,
snoRNA:Me28S-U2134b, snoRNA:Or-aca5, snoRNA:Or-CD11a, snoRNA:Or-CD11b, snoRNA:Or-CD11c, snoRNA:Psi28S-1175a, snoRNA:Psi28S-1232, snoRNA:Psi28S-2444, snoRNA:Psi28S-2949, snoRNA:Psi28S-3327a, snoRNA:U49:66Da, snoRNA:U49:66Db, Snx21, Sodh2, Sox14, sp3, Spec2, Spf30, Sptr, Sptz, Src64B, Ssl1, Stt3A, Syx4, t-cup,
tank, Tcs5, Ten-a, TH1, Tim17b, Tina-1, Tob, Toll-7, TRAM, Trmt6, tRNA:Ile-AAT-1-9, tRNA:Tyr-GTA-1-7, tRNA:Tyr-GTA-1-8, Trp1, Tsp5D, tsr, tzn, U2af50, Uba2, Ufsp1, Ugalt, Uhg4, ver, Vha100-2, vlc,
Vps33B, vri, wrd, Yeti, yin, yps, Z600, Zip102B, ZnT63C, Zyx
